# striated muscle paramyosin thick filament assembly

Organism: Caenorhabditis elegans
Source: Gene Ontology annotations
Aspect: biological process
Evidence codes: IMP mutant phenotype

The aggregation, arrangement and bonding together of proteins to form the paramyosin-based thick filaments of myofibrils in striated muscle.

Genes annotated directly (1):
- unc-82 (Protein kinase domain-containing protein): involved in, IMP PMID:19901071

Identifier: GO:0061203
Parent terms: is a paramyosin filament assembly or disassembly; part of myofibril assembly
